Organism: Sus scrofa
Source: Gene Ontology annotations
Aspect: biological process
Evidence codes: ISS sequence or structural similarity

Genes annotated directly (1):
- LOC100520680 (platelet factor 4): involved in, ISS

GO term: negative regulation of megakaryocyte differentiation
Any process that stops, prevents, or reduces the frequency, rate or extent of megakaryocyte differentiation.
Identifier: GO:0045653
Synonyms: down regulation of megakaryocyte differentiation; down-regulation of megakaryocyte differentiation; downregulation of megakaryocyte differentiation
Parent terms: is a negative regulation of myeloid cell differentiation; is a regulation of megakaryocyte differentiation
Regulates: negatively regulates megakaryocyte differentiation
